# negative regulation of meiotic nuclear division

Organism: Danio rerio
Source: Gene Ontology annotations
Aspect: biological process
Evidence codes: IBA biological aspect of ancestor; IEA electronic annotation

Any process that stops, prevents, or reduces the frequency, rate or extent of meiosis.

Genes annotated directly (2):
- fbxo43 (F-box protein 43): involved in, IEA; IBA
- fbxo5 (F-box protein 5): involved in, IEA; IBA

Further genes annotated to more specific terms (3):
- trip13 (thyroid hormone receptor interactor 13)
- sycp1 (synaptonemal complex protein 1)
- hormad1 (HORMA domain containing 1)

Identifier: GO:0045835
Synonyms: down regulation of meiosis; down-regulation of meiosis; downregulation of meiosis; negative regulation of meiosis
Parent terms: is a negative regulation of cell cycle process; is a regulation of meiotic nuclear division; is a negative regulation of meiotic cell cycle; is a negative regulation of nuclear division
Regulates: negatively regulates meiotic nuclear division
Child terms with annotated genes: meiotic recombination checkpoint signaling (3)
